# ICD10:H27

Organism: Homo sapiens
Source: DISEASES (Jensen lab), knowledge channel; confidence from 1 to 5

Genes annotated directly (2):
- FBN1 (fibrillin 1): confidence 5, MedlinePlus
- ADAMTSL4 (ADAMTS like 4): confidence 5, MedlinePlus

Genes annotated directly: confidence 4, UniProtKB-KW (99):
- ABHD12 (abhydrolase domain containing 12, lysophospholipase)
- ABHD5 (abhydrolase domain containing 5, lysophosphatidic acid acyltransferase)
- AGK (acylglycerol kinase)
- AGPS (alkylglycerone phosphate synthase)
- ARL2 (ARF like GTPase 2)
- BFSP1 (beaded filament structural protein 1)
- BFSP2 (beaded filament structural protein 2)
- CHMP4B (charged multivesicular body protein 4B)
- CLPB (ClpB family mitochondrial disaggregase)
- COL11A1 (collagen type XI alpha 1 chain)
- COL2A1 (collagen type II alpha 1 chain)
- COPB1 (coat protein complex I subunit beta 1)
- CRYAA (crystallin alpha A)
- CRYAB (crystallin alpha B)
- CRYBA1 (crystallin beta A1)
- CRYBA2 (crystallin beta A2)
- CRYBA4 (crystallin beta A4)
- CRYBB1 (crystallin beta B1)
- CRYBB2 (crystallin beta B2)
- CRYBB3 (crystallin beta B3)
- CRYGB (crystallin gamma B)
- CRYGC (crystallin gamma C)
- CRYGD (crystallin gamma D)
- CRYGS (crystallin gamma S)
- CTDP1 (CTD phosphatase 1)
- CYP27A1 (cytochrome P450 family 27 subfamily A member 1)
- DKC1 (dyskerin pseudouridine synthase 1)
- DMPK (DM1 protein kinase)
- DNMBP (dynamin binding protein)
- EBP (EBP cholestenol delta-isomerase)
- EPG5 (ectopic P-granules 5 autophagy tethering factor)
- EPHA2 (EPH receptor A2)
- ERCC1 (ERCC excision repair 1, endonuclease non-catalytic subunit)
- ERCC2 (ERCC excision repair 2, TFIIH core complex helicase subunit)
- ERCC6 (ERCC excision repair 6, chromatin remodeling factor)
- FAR1 (fatty acyl-CoA reductase 1)
- FOXE3 (forkhead box E3)
- FTL (ferritin light chain)
- FYCO1 (FYVE and coiled-coil domain autophagy adaptor 1)
- GALK1 (galactokinase 1)
- GALT (galactose-1-phosphate uridylyltransferase)
- GCNT2 (glucosaminyl (N-acetyl) transferase 2 (I blood group))
- GFER (growth factor, augmenter of liver regeneration)
- GJA1 (gap junction protein alpha 1)
- GJA3 (gap junction protein alpha 3)
- GJA8 (gap junction protein alpha 8)
- GLS (glutaminase)
- GNPAT (glyceronephosphate O-acyltransferase)
- HMX1 (H6 family homeobox 1)
- HSF4 (heat shock transcription factor 4)
- HYCC1 (hyccin PI4KA lipid kinase complex subunit 1)
- IARS2 (isoleucyl-tRNA synthetase 2, mitochondrial)
- INPP5K (inositol polyphosphate-5-phosphatase K)
- KCNA4 (potassium voltage-gated channel subfamily A member 4)
- KCNJ13 (potassium inwardly rectifying channel subfamily J member 13)
- LEMD2 (LEM domain nuclear envelope protein 2)
- LIM2 (lens intrinsic membrane protein 2)
- LOC102724652 (crystallin alpha A2)
- LONP1 (lon peptidase 1, mitochondrial)
- LSS (lanosterol synthase)
- MAF (MAF bZIP transcription factor)
- MED27 (mediator complex subunit 27)
- MIP (major intrinsic protein of lens fiber)
- MSMO1 (methylsterol monooxygenase 1)
- MT-CYB (mitochondrially encoded cytochrome b)
- MVK (mevalonate kinase)
- MYH9 (myosin heavy chain 9)
- NHS (NHS actin remodeling regulator)
- NOP10 (NOP10 ribonucleoprotein)
- NUP188 (nucleoporin 188)
- OCRL (OCRL inositol polyphosphate-5-phosphatase)
- OPA3 (outer mitochondrial membrane lipid metabolism regulator OPA3)
- PANK4 (pantothenate kinase 4 (inactive))
- PEX7 (peroxisomal biogenesis factor 7)
- PHYH (phytanoyl-CoA 2-hydroxylase)
- PIK3C2A (phosphatidylinositol-4-phosphate 3-kinase catalytic subunit type 2 alpha)
- PISD (phosphatidylserine decarboxylase)
- PITX3 (paired like homeodomain 3)
- PSMC3 (proteasome 26S subunit, ATPase 3)
- RAB3GAP1 (RAB3 GTPase activating protein catalytic subunit 1)
- RAB3GAP2 (RAB3 GTPase activating non-catalytic protein subunit 2)
- RDH11 (retinol dehydrogenase 11)
- RECQL4 (RecQ like helicase 4)
- SIPA1L3 (signal induced proliferation associated 1 like 3)
- SIX6 (SIX homeobox 6)
- SLC16A12 (solute carrier family 16 member 12)
- SLC2A1 (solute carrier family 2 member 1)
- SLC33A1 (solute carrier family 33 member 1)
- SMG8 (SMG8 nonsense mediated mRNA decay factor)
- SRD5A3 (steroid 5 alpha-reductase 3)
- TDRD7 (tudor domain containing 7)
- TKFC (triokinase and FMN cyclase)
- TRPM3 (transient receptor potential cation channel subfamily M member 3)
- UNC45B (unc-45 myosin chaperone B)
- VCAN (versican)
- VIM (vimentin)
- VPS4A (vacuolar protein sorting 4 homolog A)
- VSX2 (visual system homeobox 2)
- WFS1 (wolframin ER transmembrane glycoprotein)
